Gene set: Skin_epithelium
Species: Homo sapiens
Database: Enrichr library Jensen TISSUES
Set type: genes or proteins expressed in a tissue or cell type
Resource: http://tissues.jensenlab.org/

Genes (11):
COL22A1, DNAJC15, FOXN1, KRT14, KRT16, KRT17, KRT2, LGR6, MXD1, WNT10B, XK
